Organism: Drosophila melanogaster
Source: Gene Ontology annotations
Aspect: biological process
Evidence codes: IMP mutant phenotype; TAS traceable author statement

Genes annotated directly (2):
- Lis-1 (Lissencephaly-1): involved in, IMP PMID:10498683
- hts (hu li tai shao): involved in, TAS PMID:9012516

Further genes annotated to more specific terms (24):
- mei-P26 (meiotic P26)
- Iml1 (Increased minichromosome loss 1)
- Pdcd4 (Programmed cell death 4)
- slmb (supernumerary limbs)
- Dcr-1 (Dicer-1)
- NHP2 (NHP2)
- CSN3 (COP9 signalosome subunit 3)
- nsl1 (non-specific lethal 1)
- alpha-Spec (alpha Spectrin)
- alien (alien)
- cuff (cutoff)
- bam (bag of marbles)
- Cdk1 (Cyclin-dependent kinase 1)
- drosha (drosha)
- Inx2 (Innexin 2)
- CSN1b (COP9 signalosome subunit 1b)
- AGO1 (Argonaute-1)
- otu (ovarian tumor)
- CSN5 (COP9 signalosome subunit 5)
- Sxl (Sex lethal)
- CSN7 (COP9 signalosome subunit 7)
- Myt1 (Myt1)
- mTor (mechanistic Target of rapamycin)
- pasha (partner of drosha)

GO term: female germ-line cyst formation
Formation of a group of interconnected cells derived from a single female gonial founder cell.
Identifier: GO:0048135
Synonyms: female germline cyst formation
Parent terms: is a germ-line cyst formation; part of oogenesis
Child terms with annotated genes: germarium-derived female germ-line cyst formation (25)
